# uracil transmembrane transporter activity

Organism: Candidozyma auris
Source: Gene Ontology annotations
Aspect: molecular function
Evidence codes: IEA electronic annotation

Enables the transfer of uracil, 2,4-dioxopyrimidine, from one side of a membrane to the other.

Genes annotated directly (1):
- B9J08_000756: enables, IEA

Identifier: GO:0015210
Parent terms: is a pyrimidine nucleobase transmembrane transporter activity
